Organism: Caenorhabditis elegans
Source: Alliance of Genome Resources curated wild-type expression

Genes expressed here (1):
- lin-12 (lin-12/Notch intracellular domain): (Nematoda Life Stage, in situ reporter) PMID:8647389

Structure: Z4.appp hermaphrodite
Posterior epithelial sheath cell of distal arms, no muscle fibers, of pedigree Z4.appp.
Identifier: WBbt:0004500
Parent terms: is a posterior epithelial sheath cell of distal gonadal arms
